ETV4 (ETS variant transcription factor 4)
Homo sapiens, ChEA3 tissue library, upper GI

Content: genes co-expressed with the factor in samples of this tissue

Co-expressed genes (300):
RP11-474G23.1, ZDHHC23, YDJC, GEMIN4, RP11-109L13.1, RPL7AP10, SLC25A31, PRMT5, AC104076.2, RP11-771F20.1, PRR22, KRTCAP3, RP11-569A2.2, AC133965.1, OR7E101P, SFTPD, RPL21P2, WDFY1, OR8B5P, AOC2, POMGNT1, CSNK2A1, CTC-512J14.5, PARP1, PIGS,
PDIA3, GNRH1, UGT8, ZBTB21, AHCY, G6PD, GOT2, DAZAP1, SLC9C2, EIF5A, RPSAP26, HOXD11, NUP205, SSU72L5, CCT5, HSPE1P3, TPD52L2, LDHA, CCT6P2, IQCJ-SCHIP1, RP11-216L13.21, NUP210, VASH1, YBX1P2, PES1,
KRT8P14, HDGF, RRN3, KRT18P28, SSU72L2, PSPHP1, SCD, ZNF648, FAM201B, SLC9A3P2, ELOVL7, NEK2P4, XRCC6P2, SPANXC, CCT5P2, EGFR, CHCHD2P8, ALX4, C1QL4, HTR6, RP11-544M22.13, ANXA2P1, SRP9P1, RP5-961K14.1, SPANXA1,
SPANXA2, PPIAP9, SSTR5, VAX2, RPSAP15, RPS2P5, HMX1, SLC38A10, KPNA2, VOPP1, MRPL3, RANP1, MYBL2, LHX3, FOXM1, GJA3, HNRNPH2, CRYBB2, FSCN1, SPANXD, DUSP5P1, HSP90AB1, AL021546.6, INHA, ABHD17AP4,
ITPRID2, NSUN2, CHCHD2, HOXD12, ULBP3, CCT6A, KLK14, SAPCD2, DHTKD1, CDC25B, YWHAZP2, RIPOR1, RP11-500M8.7, SLC25A5P5, KRT9, RP11-262H14.5, RP11-989E6.13, HNRNPA1P8, CCAR2, MYOF, GCNT2, KLK6, HNRNPA3P10, ALG1L6P, RP11-5P18.10,
UBQLN4P1, GTF2IP5, AC078899.1, HSPD1, EEF1A1P16, TIGD3, TSSK6, TEX19, SHMT2, PKM, STIP1, MT-CO1, RP11-744K17.8, TLX1, NECAB2, ARF3, RP11-761N21.2, ARPIN, APOBEC3B, RP11-540B6.2, CDH3, GEMIN8P4, HOXD13, ATIC, ANKRD63,
CDCA7, FIBCD1, AC090945.1, MTX1LP, HSPB1P2, ISY1-RAB43, RP11-244F12.1, ACTBP1, YWHAG, KRT8P13, GOLGA8K, PLK1, RP11-447H19.1, SPR, UTP4, CHCHD2P2, RANP6, TSGA13, NKX1-2, TPX2, RP4-641G12.4, LGALS3BP, WASHC5, HOXC10, RP11-235E17.2,
POTEF, LMNB1, PKMP5, RP11-274B21.4, BNIP3P11, RANGAP1, RPL9P29, GRHL2, GAPDHP38, HNRNPA1P26, HMGA1P8, AC018641.7, SUMF2, ST13P12, CS, POLD2P1, UGT1A6, KRT8P48, RP11-603B24.2, PPIAL4C, COL17A1, RIGI, RP11-146E13.5, HNRNPA3P12, YBX1,
PFN1, PAICS, EIF4H, CSE1L, ANXA2P3, WNT7B, CYP2F2P, GAPDHP69, ANLN, GAPDHP58, GAPDHP65, ZNF275, CTC-308K20.3, HMGA1, TOMM34, PRPS1P2, SIRAL1, STAMBP, AC097711.1, VWA7, KRT8P8, PAX7, POTEKP, IARS2, RP5-988G15.1,
FERMT1, CCNF, RBMXP2, CYP24A1, TSSK5P, DPP3, XRCC6P5, ACTL8, RPSAP76, AL109923.1, RP11-364L4.1, RP11-524O24.2, MSN, PHC1, EEF1A2, TVP23C-CDRT4, ZNF280A, UNG, AAGAB, SENP3-EIF4A1, TGFB1, SLC18A2, FAM53A, YWHAZP4, TUBB4B,
KRT74, MCM7, ACTG1P24, RP11-571M6.15, WNT3A, TAS2R38, RP11-57B24.1, ARTN, PXN, NRG1, KDM1A, GPER1, CYCSP39, RP11-564C24.1, CHRM4, KLK9, RP11-550F7.1, KRT8P5, PCNPP1, XRCC6, RP11-390G14.1, KIFC1, EIF4A1P7, ESPNL, PRR25,
FASN, CARD11, HOXC9, HNRNPA3P1, PADI3, RP5-850E9.3, OR2AG2, TKT, KRT8P32, IRAK1, ST13P4, LARGE2, NCAPD2, PPM1H, NAXD, NUTM2F, RPS4XP3, RP11-61N20.3, VAV2, USB1, HNRNPA1P28, HSPD1P5, KRT8P7, GAPDHP29, HSD17B4
